# Russell-Silver syndrome

Organism: Homo sapiens
Source: Enrichr library DisGeNET
Set type: genes associated with a disease
Resource: https://www.disgenet.org

Genes (54):
AGPAT2, ATR, BAAT, BSCL2, CCDC22, CDKN1C, CEP63, COPG2, COPG2IT1, CPA4, CPAP, CSH1, CTCF, CTCFL, DIRAS3, EGF, EGFR, FOXP2, GH1, GH2, GHR, GRB10, H19, H19-ICR, HMGA2,
ICR1, IGF1, IGF1R, IGF2, IGF2-AS, IGFBP1, IGFBP3, INS-IGF2, KCNQ1OT1, KPNA2, MEG3, MEST, NFE2L2, OBSL1, PCNA, PGR, PLAG1, PRICKLE1, ROR2, RSS, SDS, SMS, SPAST, SPG38, TFPI,
TGM1, UROD, WASHC5, WDR20
